Gene set: regulation of insulin secretion (GO:0050796)
Species: Danio rerio
Database: FishEnrichr library GO Biological Process 2018
Set type: genes annotated to a Gene Ontology biological process

Genes (10):
chga gck ghrh mcu rfx3 rfx6 sstr5 tfap2b trh uqcc2
